# histone H3K18 deacetylase activity, NAD-dependent

Organism: Xenopus tropicalis
Source: Gene Ontology annotations
Aspect: molecular function
Evidence codes: IBA biological aspect of ancestor; IEA electronic annotation

Catalysis of the reaction: histone H3 N6-acetyl-L-lysine (position 18) + NAD+ + H2O = histone H3 L-lysine (position 18) + 2''-O-acetyl-ADP-D-ribose + nicotinamide. This reaction transfers an acetyl group attached to a lysine residue in H3K18 to NAD, producing nicotinamide.

Genes annotated directly (1):
- sirt7 (sirtuin 7): enables, IEA; IBA

Identifier: GO:0097372
Synonyms: NAD-dependent histone deacetylase activity (H3-K18 specific); NAD-dependent histone H3-K18 deacetylase activity; NAD-dependent histone H3K18 deacetylase activity
Parent terms: is a histone deacetylase activity, NAD-dependent; is a histone H3K deacetylase activity
